Organism: Homo sapiens
Source: Harmonizome dataset PFOCR Pathway Figure Associations 2024
Set type: pathway
Association: protein-pathway associations extracted from figures in published literature
Measurement: association by literature curation

Genes (13):
- BTBD7 (BTB domain containing 7)
- CDH1 (cadherin 1)
- ILK (integrin linked kinase)
- PIEZO1 (piezo type mechanosensitive ion channel component 1 (Er blood group))
- RHOA (ras homolog family member A)
- SMAD1 (SMAD family member 1)
- SMAD2 (SMAD family member 2)
- SMAD3 (SMAD family member 3)
- SMAD4 (SMAD family member 4)
- SMAD5 (SMAD family member 5)
- SUN1 (Sad1 and UNC84 domain containing 1)
- SUN2 (Sad1 and UNC84 domain containing 2)
- TGFB1 (transforming growth factor beta 1)

Gene list: PMC10387486__F4
Cellular mechanotransduction in health and diseases: from molecular mechanism to therapeutic targets (Pathway Figure Optical Character Recognition, )
Study: PMC10387486
Link: https://pfocr.wikipathways.org/figures/PMC10387486__F4.html
